GO term: detection of lipopolysaccharide
Species: Mus musculus
Database: Gene Ontology annotations
Description: The series of events in which a lipopolysaccharide stimulus is received by a cell and converted into a molecular signal. Lipopolysaccharide is a major component of the cell wall of gram-negative bacteria.
Identifier: GO:0032497
Synonyms: detection of LPS
Parent terms: is a detection of molecule of bacterial origin; is a response to lipopolysaccharide
Aspect: biological process
Evidence codes: IBA biological aspect of ancestor; IDA direct assay; IEA electronic annotation; ISO sequence orthology; ISS sequence or structural similarity

Genes annotated directly (6):
- Casp4 (caspase 4, apoptosis-related cysteine peptidase): involved in, IDA PMID:23887873; IDA PMID:24031018; IDA PMID:30589883; IDA PMID:38632402
- Ly96 (lymphocyte antigen 96): involved in, ISS; IBA; IEA; ISO
- Nr4a1 (nuclear receptor subfamily 4, group A, member 1): involved in, IDA PMID:37001519
- Scarb1 (scavenger receptor class B, member 1): involved in, IEA; ISO
- Tlr4 (toll-like receptor 4): involved in, IDA PMID:15356140; IDA PMID:28098138; IBA; IEA; 1 more
- Trem2 (triggering receptor expressed on myeloid cells 2): involved in, IDA PMID:12847223
